Organism: Homo sapiens
Source: Probes & Drugs

Targets (8):
- CTSK (cathepsin K): covalent; biochemical pActivity 6.74
- CTSV (cathepsin V): covalent; biochemical pActivity 6.8
- CTSB (cathepsin B): covalent; biochemical pActivity 8.3
- CTSS (cathepsin S): covalent; biochemical pActivity 7.77
- CTSL (cathepsin L): covalent; biochemical pActivity 7.59
- CTSC (cathepsin C): covalent; biochemical pActivity 7.54
- CTSH (cathepsin H): covalent; biochemical pActivity 5.18
- CTSF (cathepsin F): covalent; biochemical pActivity 6.31

Compound: PD140128
